# PMC8254283-13072 2021 406 MOESM2 ESM.xlsx-CRAPome Analysis WT-DOT1L prox-Mapped Gene Symbol DOT1L

Organism: Homo sapiens
Source: Enrichr library Rummagene transcription factors
Set type: gene sets mined from supplementary tables of open-access papers
Resource: https://rummagene.com/

Genes (10):
MLLT1, DOT1L, MLLT6, DDX21, MLLT10, MRE11, NUMA1, SIN3B, NONO, TPR

Study: PMC8254283
